ZNF761 (zinc finger protein 761)
Homo sapiens, ChEA3 tissue library, pancreas

Content: genes co-expressed with the factor in samples of this tissue

Co-expressed genes (300):
ZNF813 ZNF418 ZNF677 ZNF625 ZNF606 ZNF714 ZNF100 ZNF850 ZNF195 ZNF417 IPO5P1 ZNF626 ZNF701 ZNF525 ZFP14 ZNF765 PARD6B ZNF28 ZNF268 ZNF644 PHTF1 SALL4 ZNF250 ZNF124 ZNF154
ADAMTS18 AGPAT4 ZNF730 MED28 WEE1 SPMIP5 ZNF669 ZFP42 ZNF738 ZNF660 N4BP2 ZNF93 SANBR MMP16 ZNF711 ZNF548 SENP7 B3GALT1 TIAM2 ZNF808 DPY19L3 ZNF347 ZFP30 GHR ZNF816
FIGN DNMT3A ZNF570 ZNF616 CTD-2245F17.3 SUZ12P1 LYPD6B TRIM59 ZNF419 UBXN2A S100PBP ZNF234 TET1 ZNF286A GRM8 WNK3 ABHD18 NHLRC3 ZNF160 RP11-255H23.2 UNC13C LIN28B SNAPC3 ZNF726 NT5DC3
SYDE2 ZNF682 HYCC1 ACVR2B FZD3 ZNF544 ZNF460 VWCE ZNF320 ZNF491 KRABD5 SRSF12 ZNF578 ZNF468 TMEM41B INIP RO60 ZNF84 ZNF253 CCNJ CGA MYO9A ZNF836 SLC60A2 NR6A1
ZNF557 ZNF254 LEAP2 CEP97 ZNF845 CRHBP ZNF431 ZMYM2 GDAP2 ZNF547 ZNF264 ZNF567 ANOS2P CTC-359D24.3 CBX5 MDGA2 E2F5 DCUN1D2 AC074141.3 OTX2 ZNF486 SYTL5 ZNF826P ZNF3 CPN1
RPS6KA6 ZSCAN29 ZNF397 ZNF608 ZNF543 ZNF121 STXBP4 PARD6G TUT4 ZNF876P ZNF969P ZNF527 ZNF702P SENP5 FBN3 IGF2BP1 FAM184A KHDRBS2 RIPPLY3 PLAG1 CDH7 PLA2G12B BKGD ZSCAN2 ZNF490
AGBL3 PTPRD GPR157 CSRP2 LIN28A RNF152 ASGR1 FLRT3 ZNF226 PLD5 SLITRK4 TTN FRMD5 TRIM71 ZNF790 PRKAA2 ZNF546 F2 ANKS4B TULP4 CARMIL1 MGA PARGP1 MTTP MEIOC
RP11-1070B7.3 ZNF260 ERCC4 ZNF528 CCDC141 H2BC8 ELAPOR2 PLEKHA8 MDM2 RAD54L2 ZNF273 AMOT TDG UBE3D RCN2 MSANTD3-TMEFF1 LDHB MAP2K6 HS3ST3B1 FLVCR1 ATF7IP2 SOX11 LRRC49 TYRO3 COL25A1
APOE ARID3B ZNF136 LIPG RP11-366M4.19 NOCT KCNJ3 ZNF880 ZNF274 ZNF587 LRIG2 ST8SIA4 KCNH5 GPR83 SAMD15 ZC3H10 SPATS2 ZNF518A NR2C1 CA14 RP11-44M6.3 ZYG11A HMGB3 COL26A1 SPATA7
TMSB15B R3HCC1L MANBA TERB1 ZNF518B NAALAD2 NOL9 GALM AC092881.1 AC016712.1 ZNF600 STAR ZNF587B COL4A6 LRP2 ANK3 UGT3A2 CTD-2224J9.8 SMG1P1 APAF1 BTBD7P1 ZNF586 ACTR3C KIF27 ZNF430
PRTG ZNF614 AGO1 SCUBE3 TMPRSS11B USP3 SCN11A FFAR2 ZC3H12B AGO3 ZNF552 ZNF605 ANKUB1 CAMK2D DPPA4 GON4L RC3H1 KDM5B UBXN2B NINL ZNF321P RP11-722G7.1 USP44 RBM22P2 ZNF208
SNX27 B3GAT2 DENND2C CLDN19 ETF1P2 ELF2 ZNF551 WBP2NL PCNX4 GLDC GCNT1 PDE6B ZBTB37 PRSS35 IGDCC4 ATP2B1 RP11-15H20.8 FKBP14 ZNF681 NABP1 TUBD1 ZNF329 ALDH6A1 ZBTB10 ZFP82
